Mad-Max complex
Sus scrofa, Gene Ontology annotations

A transcriptional repressor complex that consists of a heterodimer of the bHLH-ZIP proteins Mad and Max.

Identifier: GO:0070443
Parent terms: is a RNA polymerase II transcription repressor complex
Aspect: cellular component
Evidence codes: IEA electronic annotation

Genes annotated directly (2):
- MXD1 (MAX dimerization protein 1): part of, IEA
- MNT (MAX network transcriptional repressor): part of, IEA
